Organism: Homo sapiens
Source: Harmonizome dataset GO Biological Process Annotations 2015
Set type: biological process

Genes (9):
DXO, EXOSC10, EXOSC2, EXOSC3, EXOSC4, EXOSC9, PELO, SUPV3L1, XRN1

Gene set: rna surveillance
The set of processes involved in identifying and degrading defective or aberrant RNAs. (Gene Ontology, GO_0071025)
Link: http://amigo.geneontology.org/amigo/term/GO:0071025
